Organism: Mus musculus
Source: Alliance of Genome Resources curated wild-type expression
Aspect: anatomical structure

Genes expressed here (14):
- Axin2 (axin 2): (TS25, RNA in situ)
- Ctnnb1 (catenin beta 1): (TS25, immunohistochemistry) PMID:21936019
- Itga6 (integrin alpha 6): (TS25, RNA in situ)
- Dnmt3b (DNA methyltransferase 3B): (TS25, RNA in situ); (TS24, RNA in situ)
- Ets1 (Ets proto-oncogene 1, transcription factor): (TS25, RNA in situ)
- Dnmt3a (DNA methyltransferase 3A): (TS25, RNA in situ)
- Cd34 (CD34 antigen): (TS25, RNA in situ); (TS27, RNA in situ)
- Rgs5 (regulator of G-protein signaling 5): (TS25, RNA in situ)
- Kdm1a (lysine (K)-specific demethylase 1A): (TS25, RNA in situ)
- Dnmt1 (DNA methyltransferase 1): (TS25, RNA in situ)
- Kdr (kinase insert domain protein receptor): (TS25, immunohistochemistry) PMID:21936019
- Jag1 (jagged 1): (TS25, RNA in situ)
- Pdgfrb (platelet derived growth factor receptor, beta polypeptide): (TS25, RNA in situ)
- Eaf2 (ELL associated factor 2): (TS25, RNA in situ)

Further genes annotated to more specific terms (9):
Mlh1, Pms2, Ebf3, Zeb2, Lef1, Wnt1, Ddr2, Rac1, Ptk2

Structure: developing vasculature of vagina
Identifier: EMAPA:31229
Parent terms: part of vagina
Child terms with annotated genes: vasculature of upper vagina (18); vasculature of sinovaginal bulb (21)
